Retinal Nonattachment
Homo sapiens, Harmonizome dataset DisGeNET Gene-Disease Associations

Failure of attachment of the retina during development. (Human Phenotype Ontology, HP_0007899)

Link: https://www.disgenet.org/browser/0/1/0/C4021563
Set type: disease
Association: gene-disease associations curated from genetic association studies
Measurement: genetic association by data aggregation from genome-wide association and other genetic association studies

Genes (7):
AKT1, ATOH7, BEST1, IMPG1, IMPG2, PRPH2, PTEN
